Organism: Rattus norvegicus
Source: Gene Ontology annotations
Aspect: biological process
Evidence codes: IEA electronic annotation; ISO sequence orthology

Genes annotated directly (2):
- Npc2 (NPC intracellular cholesterol transporter 2): involved in, IEA; ISO
- Npc1 (NPC intracellular cholesterol transporter 1): involved in, IEA; ISO

Genes annotated directly: involved in, ISO (5):
Dctn1, Gramd1b, Osbpl1a, Rab7a, Rilp

GO term: lysosome to ER cholesterol transport
The directed movement of cholesterol, cholest-5-en-3-beta-ol, or cholesterol-containing compounds, from the lysosome to the endoplasmic reticulum.
Identifier: GO:0090120
Synonyms: lysosome to endoplasmic reticulum cholesterol transport
Parent terms: is a lysosomal transport; is a vesicle-mediated transport; is a intracellular cholesterol transport
